# positive regulation of platelet activation

Organism: Gallus gallus
Source: Gene Ontology annotations
Aspect: biological process
Evidence codes: IEA electronic annotation

Any process that increases the rate or frequency of platelet activation. Platelet activation is a series of progressive, overlapping events triggered by exposure of the platelets to subendothelial tissue.

Genes annotated directly: involved in, IEA (6):
- GP5 (glycoprotein V platelet)
- SVEP1 (sushi, von Willebrand factor type A, EGF and pentraxin domain containing 1)
- PEAR1 (platelet endothelial aggregation receptor 1)
- GP9 (glycoprotein IX platelet)
- TLR4 (toll like receptor 4)
- PLA2G4A (phospholipase A2 group IVA)

Identifier: GO:0010572
Parent terms: is a regulation of platelet activation; is a positive regulation of cell activation
Regulates: positively regulates platelet activation
